Organism: Rattus norvegicus
Source: Gene Ontology annotations
Aspect: biological process
Evidence codes: IBA biological aspect of ancestor; ISO sequence orthology

Genes annotated directly (2):
- ENSRNOG00000069013: involved in, IBA
- Park7 (Parkinsonism associated deglycase): involved in, IBA; ISO

GO term: glyoxal metabolic process
The chemical reactions and pathways involving glyoxal.
Identifier: GO:1903189
Synonyms: glyoxal metabolism
Parent terms: is a aldehyde metabolic process
Child terms with annotated genes: glyoxal catabolic process (1)
